Organism: Homo sapiens
Source: Harmonizome dataset GO Biological Process Annotations
Set type: biological process
Association: gene-biological process associations from curated gene annotations
Measurement: association by literature curation

Genes (12):
- NCSTN (nicastrin)
- KLK6 (kallikrein related peptidase 6)
- LDLRAP1 (low density lipoprotein receptor adaptor protein 1)
- PSENEN (presenilin enhancer, gamma-secretase subunit)
- ABCG1 (ATP binding cassette subfamily G member 1)
- ACHE (acetylcholinesterase (Yt blood group))
- CLN3 (CLN3 lysosomal/endosomal transmembrane protein, battenin)
- PSEN1 (presenilin 1)
- APH1A (aph-1A gamma-secretase subunit)
- DLG1 (discs large MAGUK scaffold protein 1)
- DHCR24 (24-dehydrocholesterol reductase)
- PSEN2 (presenilin 2)

Gene set: amyloid precursor protein metabolic process
The chemical reactions and pathways involving amyloid precursor protein (APP), the precursor of beta-amyloid, a glycoprotein associated with Alzheimer's disease. (Gene Ontology, GO_0042982)
Link: http://amigo.geneontology.org/amigo/term/GO:0042982
